Set: ces-1
Species: Caenorhabditis elegans
Database: WormEnrichr library PPI Hubs BioGRID 2018
Set type: interaction partners of the named gene

Genes (10):
- B0507.1 (EB domain-containing protein)
- crim-1 (Cysteine-rich motor neuron 1 protein;Cysteine-rich motor neuron 1 protein-like)
- F30H5.3 (BPTI/Kunitz inhibitor domain-containing protein)
- golg-2 (Golgin subfamily A conserved domain-containing protein)
- rnf-1 (RING-type domain-containing protein)
- sgt-1 (SGTA homodimerization domain-containing protein)
- trak-1 (HAP1 N-terminal domain-containing protein)
- unc-37 (Transcription factor unc-37)
- uso-1 (Uso1_p115_head domain-containing protein)
- ZK849.1 (PDZ domain-containing protein)
